mild cognitive impairment
Rattus norvegicus, Alliance of Genome Resources disease annotations

A cognitive disorder that is characterized by objective impairment in cognition with minimal impairment of their capacity to undertake the instrumental activities of daily living.

Identifier: DOID:0080832
Synonyms: mild cognitive impairments; mild neurocognitive disorder; mild neurocognitive disorders
Parent terms: is a Cognitive Dysfunction
Evidence codes: IEA electronic annotation

Associated genes (5):
- Agxt2 (alanine-glyoxylate aminotransferase 2): implicated via orthology, IEA based on AGXT2 (Hsa)
- Nefl (neurofilament light chain): marker via orthology, IEA based on NEFL (Hsa)
- Slc6a3 (solute carrier family 6 member 3): implicated via orthology, IEA based on SLC6A3 (Hsa)
- Ager (advanced glycosylation end product-specific receptor): implicated via orthology, IEA based on AGER (Hsa)
- Ankk1 (ankyrin repeat and kinase domain containing 1): implicated via orthology, IEA based on ANKK1 (Hsa)
